Organism: Saccharomyces cerevisiae
Source: TFLink, small-scale evidence

Targets (4):
- CLN2 (cyclin CLN2): northern blot [Yeastract]; PMID 27555611, 24170807
- SWI5 (DNA-binding transcription factor SWI5): chromatin immunoprecipitation array,chromatin immunoprecipitation assay,northern blot [Yeastract]; PMID 11572776, 15343339, 24170807, 15509804, 27555611
- PRT1 (translation initiation factor eIF3 core subunit b): northern blot [Yeastract]; PMID 27555611, 24170807
- CLB2 (B-type cyclin CLB2): chromatin immunoprecipitation array,chromatin immunoprecipitation assay,northern blot [Yeastract]; PMID 11572776, 20057164, 28649434, 15343339, 24324011, 17908798 and 6 more

Transcription factor: NDD1 (Ndd1p)
